embryo implantation
Homo sapiens, Gene Ontology annotations

Attachment of the blastocyst to the uterine lining.

Identifier: GO:0007566
Synonyms: blastocyst implantation
Parent terms: is a reproductive process; part of multicellular organism development; part of female pregnancy
Child terms with annotated genes: trophoblast cell migration (6)
Aspect: biological process
Evidence codes: IDA direct assay; IEA electronic annotation; IMP mutant phenotype; ISS sequence or structural similarity; NAS non-traceable author statement; TAS traceable author statement

Genes annotated directly (16):
- IL1B (interleukin 1 beta): involved in, TAS PMID:16720713
- ACOD1 (aconitate decarboxylase 1): involved in, ISS
- RPL29 (ribosomal protein L29): involved in, TAS PMID:8662616
- CALCA (calcitonin related polypeptide alpha): involved in, IDA PMID:17983652
- TPPP3 (tubulin polymerization promoting protein family member 3): involved in, ISS; IEA
- SPP1 (secreted phosphoprotein 1): involved in, TAS PMID:16720713
- MIR21 (microRNA 21): involved in, NAS PMID:18556655
- SOD1 (superoxide dismutase 1): involved in, NAS PMID:10920331; ISS
- PPARD (peroxisome proliferator activated receptor delta): involved in, TAS PMID:11551955; IEA
- PRLR (prolactin receptor): involved in, TAS PMID:9009200
- APLF (aprataxin and PNKP like factor): involved in, ISS; IEA
- FUT7 (fucosyltransferase 7): involved in, IMP PMID:18402946
- PCSK5 (proprotein convertase subtilisin/kexin type 5): involved in, ISS PMID:8940009
- SCGB1A1 (secretoglobin family 1A member 1): involved in, TAS PMID:10587371
- TRO (trophinin): involved in, TAS PMID:7758945
- EMP2 (epithelial membrane protein 2): involved in, IMP PMID:16487956; IEA

Genes annotated directly: involved in, IEA (7):
BSG, FBLN1, IGFBP7, IL11RA, ITGB3, STC1, STC2

Further genes annotated to more specific terms (6):
ACVR2B MMP2 MSTN SMAD2 SMAD3 TGFBR1
